Organism: Homo sapiens
Source: DSigDB
Evidence: approved drug, PubChem bioassay activity

Targets (15):
- CA1 (carbonic anhydrase 1): IC50 0.16111 uM; Ki 0.25 uM; Ki 0.2522 uM; Ki 0.31 uM
- CA11 (carbonic anhydrase 11 (inactive))
- CA12 (carbonic anhydrase 12): Ki 0.0025 uM; Ki 0.005 uM; Ki 0.0056 uM; Ki 0.0057 uM
- CA13 (carbonic anhydrase 13): Ki 0.0057 uM; Ki 0.017 uM; Kd 0.05 uM; Kd 0.065 uM
- CA14 (carbonic anhydrase 14): Ki 0.041 uM
- CA2 (carbonic anhydrase 2): Ki 0.0033 uM; Ki 0.00794 uM; IC50 0.0089 uM; Ki 0.01 uM
- CA3 (carbonic anhydrase 3): Ki 0.0031 uM; IC50 0.84 uM; IC50 6.5 uM; Ki 20.0 uM
- CA4 (carbonic anhydrase 4): Ki 0.011 uM; Ki 0.074 uM; Ki 0.22 uM; Ki 0.578 uM
- CA5A (carbonic anhydrase 5A): Ki 0.0018 uM; Ki 0.06 uM; Ki 0.063 uM; Ki 0.064 uM
- CA5B (carbonic anhydrase 5B): Ki 0.0018 uM; Ki 0.054 uM
- CA6 (carbonic anhydrase 6): Ki 0.011 uM; Kd 0.18 uM; Ki 0.34 uM
- CA7 (carbonic anhydrase 7): Ki 0.0025 uM; Ki 0.0027 uM; Ki 0.0028 uM; Kd 0.017 uM
- CA9 (carbonic anhydrase 9): IC50 0.00258 uM; IC50 0.0077 uM; Ki 0.009 uM; Ki 0.016 uM
- MMP12 (matrix metallopeptidase 12)
- MMP2 (matrix metallopeptidase 2)

Compound: acetazolamide
